Gene list: Human adenovirus 11+34 E4 ORF1 protein (gene: E4)
Species: Homo sapiens
Database: Enrichr library Virus-Host PPI P-HIPSTer 2020
Set type: human proteins that interact, or are predicted to interact, with a virus or viral protein
Resource: http://phipster.org/

Genes (41):
APP ARHGEF4 ARRB2 B2M BAG3 DUT EGFR ELAVL1 EP300 ERVK-9 ESR1 FN1 GRB2 ITGA4 KIR3DS1 LILRB1 LILRB2 NPM1 PFAS SFN SIRT1 SQSTM1 SRC STAT1 STAT3
SUMO1 SUMO2 TERF1 TERF2 TP53 TRIM28 TTN UBC VCAM1 VCP YWHAB YWHAE YWHAG YWHAH YWHAQ YWHAZ
